Relations of Homo sapiens NDRG2 in MSigDB transcription factor motif sets, through Pathway Commons

NDRG2 has its expression controlled by AR; ATF4; BACH1; BACH2; ESR1; ESRRA; FOXF2; GATA1; GTF2A1; GTF2A2; HMGA1; JUN; LEF1; LMO2; MAZ; MEF2A; NF1; NFE2L2; NKX2-1; NR1H4; PAX4; PITX2; POU2F1; RORA; RREB1.
NDRG2 has its expression controlled by RXRA; SF1; SOX9; SP1; SREBF1; STAT6; TBP.